# tRNA 5'-end processing

Organism: Gallus gallus
Source: Gene Ontology annotations
Aspect: biological process
Evidence codes: IBA biological aspect of ancestor

The process in which the 5' end of a pre-tRNA molecule is converted to that of a mature tRNA.

Genes annotated directly (1):
- THG1L (tRNA-histidine guanylyltransferase 1 like): involved in, IBA

Further genes annotated to more specific terms (9):
- POP1 (POP1 homolog, ribonuclease P/MRP subunit)
- POP4 (POP4 homolog, ribonuclease P/MRP subunit)
- POP5 (POP5 homolog, ribonuclease P/MRP subunit)
- PRORP (protein only RNase P catalytic subunit)
- RPP25 (ribonuclease P/MRP subunit p25)
- RPP25L (ribonuclease P/MRP 25kDa subunit-like)
- RPP38 (ribonuclease P/MRP subunit p38)
- SSB (Sjogren syndrome antigen B)
- TRMT10C (tRNA methyltransferase 10C, mitochondrial RNase P subunit)

Identifier: GO:0099116
Synonyms: tRNA 5' processing
Parent terms: is a RNA 5'-end processing; is a tRNA processing
Child terms with annotated genes: tRNA 5'-leader removal (8); mitochondrial tRNA 5'-end processing (2)
